# tsc2

Organism: Homo sapiens
Source: Harmonizome dataset GeneRIF Biological Term Annotations
Set type: biological term
Association: gene-biological term associations from literature-supported statements describing functions of genes
Measurement: association by literature curation

tuberous sclerosis 2. Mutations in this gene lead to tuberous sclerosis complex. Its gene product is believed to be a tumor suppressor and is able to stimulate specific GTPases. The protein associates with hamartin in a cytosolic complex, possibly acting as a chaperone for hamartin. Alternative splicing results in multiple transcript variants encoding different isoforms. [provided by RefSeq, Jul 2008] (NCBI Entrez Gene Database, 7249)

Genes (47):
AKT1, ATG5, ATM, CD44, CDC42, CTAGE1, CUL4A, CUL4B, DAPK1, DDB1, DDIT4, DDIT4L, EGFR, EREG, FBXW5, HIF1A, IFNG, MAP1LC3B, MAP2K2, MTOR, NOS2, PARP1, PIK3R1, PIM2, PKD1,
PPP1R15A, PRKAA1, PTEN, RAC1, RBX1, RHEB, ROCK2, RPS6KA1, SMAD2, SMAD3, STK11, TACC3, TFE3, TIPE1, TNFRSF11B, TSC1, TSC2, UBE3A, ULK1, YWHAB, YWHAG, YWHAZ
